# positive regulation of NIK/NF-kappaB signaling (GO:1901224)

Organism: Mus musculus
Source: miEAA, GO Annotations indirect mature

microRNAs (201):
mmu-let-7b-5p mmu-let-7e-5p mmu-miR-101a-3p mmu-miR-101b-3p mmu-miR-105 mmu-miR-106a-5p mmu-miR-1187 mmu-miR-1188-5p mmu-miR-1192 mmu-miR-1195 mmu-miR-1198-5p mmu-miR-1199-5p mmu-miR-122-5p mmu-miR-124-3p mmu-miR-125a-5p mmu-miR-125b-2-3p mmu-miR-125b-5p mmu-miR-1264-3p mmu-miR-129-5p mmu-miR-132-3p mmu-miR-133a-3p mmu-miR-134-5p mmu-miR-135a-5p mmu-miR-139-5p mmu-miR-140-5p
mmu-miR-142a-3p mmu-miR-144-3p mmu-miR-146a-3p mmu-miR-146a-5p mmu-miR-149-5p mmu-miR-155-5p mmu-miR-15a-5p mmu-miR-16-5p mmu-miR-17-5p mmu-miR-181a-5p mmu-miR-182-5p mmu-miR-185-5p mmu-miR-1897-3p mmu-miR-190a-5p mmu-miR-1933-5p mmu-miR-194-5p mmu-miR-1955-3p mmu-miR-1964-5p mmu-miR-1969 mmu-miR-1971 mmu-miR-1981-5p mmu-miR-19a-3p mmu-miR-1a-3p mmu-miR-1b-5p mmu-miR-200b-3p
mmu-miR-203-3p mmu-miR-205-5p mmu-miR-206-3p mmu-miR-208a-5p mmu-miR-20a-5p mmu-miR-212-3p mmu-miR-216a-5p mmu-miR-216b-5p mmu-miR-21a-5p mmu-miR-223-3p mmu-miR-224-5p mmu-miR-24-3p mmu-miR-26a-5p mmu-miR-27a-3p mmu-miR-290a-5p mmu-miR-291a-3p mmu-miR-291b-3p mmu-miR-292a-5p mmu-miR-294-3p mmu-miR-295-3p mmu-miR-296-3p mmu-miR-297a-5p mmu-miR-297b-5p mmu-miR-297c-5p mmu-miR-298-5p
mmu-miR-302a-3p mmu-miR-302b-3p mmu-miR-302d-3p mmu-miR-3059-5p mmu-miR-3064-5p mmu-miR-3065-5p mmu-miR-3067-5p mmu-miR-3071-5p mmu-miR-3073a-5p mmu-miR-3079-3p mmu-miR-3082-5p mmu-miR-3083-5p mmu-miR-3085-3p mmu-miR-3088-3p mmu-miR-3089-5p mmu-miR-3097-3p mmu-miR-3097-5p mmu-miR-30a-5p mmu-miR-30b-5p mmu-miR-30c-5p mmu-miR-30d-5p mmu-miR-30e-5p mmu-miR-31-5p mmu-miR-3101-5p mmu-miR-3105-5p
mmu-miR-3108-5p mmu-miR-3110-3p mmu-miR-323-3p mmu-miR-324-3p mmu-miR-329-3p mmu-miR-335-3p mmu-miR-338-5p mmu-miR-340-5p mmu-miR-344d-3p mmu-miR-344e-3p mmu-miR-3473a mmu-miR-3473b mmu-miR-3473c mmu-miR-3473d mmu-miR-34a-5p mmu-miR-351-5p mmu-miR-362-3p mmu-miR-362-5p mmu-miR-384-5p mmu-miR-3961 mmu-miR-3966 mmu-miR-3969 mmu-miR-410-3p mmu-miR-421-3p mmu-miR-425-5p
mmu-miR-433-3p mmu-miR-450b-5p mmu-miR-455-3p mmu-miR-455-5p mmu-miR-466a-3p mmu-miR-466a-5p mmu-miR-466b-3p mmu-miR-466c-3p mmu-miR-466d-5p mmu-miR-466e-5p mmu-miR-466f mmu-miR-466f-3p mmu-miR-466g mmu-miR-466h-5p mmu-miR-466i-3p mmu-miR-466i-5p mmu-miR-466j mmu-miR-466k mmu-miR-466l-5p mmu-miR-466m-3p mmu-miR-466m-5p mmu-miR-466n-5p mmu-miR-466o-3p mmu-miR-466p-3p mmu-miR-466p-5p
mmu-miR-466q mmu-miR-467e-5p mmu-miR-467f mmu-miR-467h mmu-miR-470-5p mmu-miR-471-3p mmu-miR-488-3p mmu-miR-490-5p mmu-miR-495-3p mmu-miR-499-5p mmu-miR-5046 mmu-miR-509-5p mmu-miR-5101 mmu-miR-511-3p mmu-miR-5124a mmu-miR-5128 mmu-miR-5129-5p mmu-miR-5135 mmu-miR-532-3p mmu-miR-541-5p mmu-miR-544-5p mmu-miR-590-3p mmu-miR-665-3p mmu-miR-669c-3p mmu-miR-669h-5p
mmu-miR-669m-5p mmu-miR-669n mmu-miR-672-5p mmu-miR-674-5p mmu-miR-675-3p mmu-miR-677-5p mmu-miR-679-5p mmu-miR-686 mmu-miR-693-3p mmu-miR-6999-5p mmu-miR-7033-5p mmu-miR-7054-5p mmu-miR-712-5p mmu-miR-717 mmu-miR-7222-3p mmu-miR-743a-3p mmu-miR-743b-3p mmu-miR-758-3p mmu-miR-759 mmu-miR-7a-5p mmu-miR-7b-5p mmu-miR-876-3p mmu-miR-876-5p mmu-miR-881-3p mmu-miR-882
mmu-miR-9-5p
